Organism: Homo sapiens
Source: Enrichr library Virus-Host PPI P-HIPSTer 2020
Set type: human proteins that interact, or are predicted to interact, with a virus or viral protein
Resource: http://phipster.org/

Genes (15):
- ATM (ATM serine/threonine kinase)
- CSNK2A1 (casein kinase 2 alpha 1)
- EGFR (epidermal growth factor receptor)
- ELAVL1 (ELAV like RNA binding protein 1)
- ESR1 (estrogen receptor 1)
- EZR (ezrin)
- FN1 (fibronectin 1)
- ITGA4 (integrin subunit alpha 4)
- MSN (moesin)
- SRC (SRC proto-oncogene, non-receptor tyrosine kinase)
- SUMO1 (small ubiquitin like modifier 1)
- SUMO2 (small ubiquitin like modifier 2)
- UBD (ubiquitin like modifier D)
- VARS1 (valyl-tRNA synthetase 1)
- VCAM1 (vascular cell adhesion molecule 1)

Gene list: Human papillomavirus type 156 early protein E7 (gene: E7)
